Bacterial Penicillin binding protein (Bact PBP)
Therapeutic Target Database, successful target

Function: Cell wall formation.

Drugs by highest clinical status
Approved: Cyclacillin (binder); Balofloxacin (inhibitor); Cefonicid (binder); Cephapirin (binder); Cefacetrile (binder); Penicillin V Potassium (modulator); Cefpiramide (binder); Carbenicillin (binder); Cefoxitin (binder); Bacampicillin (binder); Pivampicillin (binder); Cloxacillin (binder); Piperacillin (binder); Ceftibuten (binder); Cefradine (binder); Ceforanide (binder); Cefixime (binder); Meticillin (binder); Cefamandole (binder); Ceftriaxone (modulator); Cephaloglycin (modulator); Pivmecillinam (binder); Ticarcillin (binder); Penicillin V (binder); Cefazolin (binder); Nafcillin (binder); Penicillin G Procaine (modulator); Cefotetan (binder); Cefoperazone (binder); Cephalothin Sodium (modulator); Cefditoren (binder); Loracarbef (binder); Penicillin G Sodium (modulator); Oxacillin (binder); Meropenem (modulator); Azlocillin (binder); Ceftazidime (binder); Carbenicillin Indanyl Sodium (modulator); Cefaclor (binder); Ertapenem (binder); Flucloxacillin (binder); Penicillin (modulator); Dicloxacillin (binder); Penicillin G Benzathine (modulator); Cefpodoxime (binder); Hetacillin (modulator); Cefdinir (binder); Cefadroxil (binder); Cefuroxime (binder); Ceftizoxime (binder); Ampicillin (binder); Cefprozil (binder); Cephalexin (binder); Tebipenem pivoxil; Clofarabine (binder); Ciprofloxacin XR (inhibitor)
Phase 4: Ceftolozane sulfate (modulator)
Phase 3: Sulopenem (modulator); Ceftobiprole (modulator); Cefluprenam (inhibitor); Ceftobiprole medocaril
Phase 2: Lenapenem hydrochloride hydrate (inhibitor); BOS-228
Phase 1: BAL-30072 (inhibitor); DZ-2640 (modulator)
Discontinued in Phase 3: CEFCANEL DALOXATE HYDROCHLORIDE (modulator); CEFETECOL (modulator); Sanfetrinem (modulator)
Discontinued in Phase 2: KP-736 (modulator); Tomopenem (modulator); PA-1806 (modulator)
Discontinued in Phase 1: FK-041 (inhibitor); CEFTRAZONAL BOPENTIL (inhibitor); Cefdaloxime pentexil tosilate (modulator); MC-02,479 (inhibitor); BRL-44154 (modulator); DU-6681 (modulator); ER-35786 (inhibitor)
Terminated: BK-218 (inhibitor)
Investigative: Sanfetrinem cilexetil (modulator); Naphthyridinomycin; Anthramycin; RO 244383 (modulator); Cis-[PtCl(NH3)2(N7-acyclovir)]+
